MSpppppp
Caenorhabditis elegans, Alliance of Genome Resources curated wild-type expression

Embryonic cell of pedigree MSpppppp.

Identifier: WBbt:0006449
Parent terms: is a body wall muscle cell from MS lineage; is a embryonic cell; is a DMR muscle

Genes expressed here (3):
- elt-6 (Transcription factor elt-6): (Nematoda Life Stage, in situ reporter) PMID:11532911
- hlh-1 (Myoblast determination protein 1 homolog): (Nematoda Life Stage, immunohistochemistry) PMID:2175254
- egl-18 (Putative transcription factor egl-18): (Nematoda Life Stage, in situ reporter) PMID:11532911
